# forebrain ventricle

Organism: Danio rerio
Source: FishEnrichr library Anatomy GeneRIF Predicted zscore
Set type: genes predicted for the term from their co-expression with genes already linked to it

Genes (25):
- ascl1b (achaete-scute family bHLH transcription factor 1b)
- stmn2b (stathmin 2b)
- hsp70.3 (heat shock cognate 70-kd protein, tandem duplicate 3)
- nr2e1 (nuclear receptor subfamily 2, group E, member 1)
- nr2f1a (nuclear receptor subfamily 2, group F, member 1a)
- epha4a (eph receptor A4a)
- rac3b (Rac family small GTPase 3b)
- tcf7l2 (transcription factor 7 like 2)
- zic3 (zic family member 3 heterotaxy 1 (odd-paired homolog, Drosophila))
- dpysl3 (dihydropyrimidinase like 3)
- otx1 (orthodenticle homeobox 1)
- irx3a (iroquois homeobox 3a)
- ctnnb1 (catenin beta 1)
- appa (amyloid beta precursor protein a)
- zic2a (zic family member 2 (odd-paired homolog, Drosophila), a)
- pou3f2b (POU class 3 homeobox 2b)
- neurog1 (neurogenin 1)
- wnt1 (wingless-type MMTV integration site family, member 1)
- neurod1 (neuronal differentiation 1)
- nrarpb (NOTCH regulated ankyrin repeat protein b)
- dla (deltaA)
- hoxd4a (homeobox D4a)
- gsx1 (GS homeobox 1)
- slit2 (slit homolog 2 (Drosophila))
- tet3 (tet methylcytosine dioxygenase 3)
